Organism: Drosophila melanogaster
Source: Alliance of Genome Resources curated wild-type expression

Genes expressed here (1):
- fuss (fussel): (adult stage, immunohistochemistry) PMID:30730884

Further genes annotated to more specific terms (1):
Ir94e

Structure: low salt-sensing neuron of labellar taste bristle
Gustatory receptor neuron of the short or long sensilla of the labellum that is responsive to low concentrations of salt (Montell, 2009).
Identifier: FBbt:00100043
Synonyms: low salt-sensing neuron of the labellum
Parent terms: is a salt-sensing neuron; is a labellar taste bristle chemosensory neuron
Child terms with annotated genes: Ir94e neuron of large labellar taste bristle (1)
